# glycine-tRNA ligase activity

Organism: Bos taurus
Source: Gene Ontology annotations
Aspect: molecular function
Evidence codes: IEA electronic annotation

Catalysis of the reaction: ATP + glycine + tRNA(Gly) = AMP + diphosphate + glycyl-tRNA(Gly).

Genes annotated directly (1):
- GARS1 (glycyl-tRNA synthetase 1): enables, IEA

Identifier: GO:0004820
Synonyms: glycyl-tRNA synthetase activity
Parent terms: is a aminoacyl-tRNA ligase activity
